Organism: Homo sapiens
Source: Rat Genome Database disease ontology annotations
Evidence codes: EXP inferred from experiment; ISO sequence orthology

Genes annotated directly (19):
- AGT (angiotensinogen): EXP from CTD PMID:25139994
- UTS2R (urotensin 2 receptor): ISO PMID:16919371
- KLF15 (KLF transcription factor 15): EXP from CTD PMID:34310909
- CCL2 (C-C motif chemokine ligand 2): ISO PMID:14967845
- ACE (angiotensin I converting enzyme): ISO PMID:12131554
- ACE2 (angiotensin converting enzyme 2): EXP from CTD PMID:19221212
- PNPLA2 (patatin like domain 2, triacylglycerol lipase): EXP from CTD PMID:35218467
- SIRT6 (sirtuin 6): EXP from CTD PMID:34713381
- IGF2R (insulin like growth factor 2 receptor): EXP from CTD PMID:30450786
- UTS2 (urotensin 2): ISO PMID:17184580
- MIR125B2 (microRNA 125b-2): EXP from CTD PMID:29122578
- TGFB1 (transforming growth factor beta 1): EXP from CTD PMID:25450231
- CCN2 (cellular communication network factor 2): ISO PMID:19293040; ISO PMID:19902320
- VWF (von Willebrand factor): treatment, ISO PMID:14762664
- ADRB1 (adrenoceptor beta 1): EXP from CTD PMID:14502278
- COL3A1 (collagen type III alpha 1 chain): EXP from CTD PMID:11300427
- FNDC5 (fibronectin type III domain containing 5): EXP from CTD PMID:30703374
- CXCL12 (C-X-C motif chemokine ligand 12): EXP from CTD PMID:34310909
- SIRT4 (sirtuin 4): EXP from CTD PMID:27099261

Disease: endomyocardial fibrosis
A condition characterized by the thickening of the ventricular ENDOCARDIUM and subendocardium (MYOCARDIUM), seen mostly in children and young adults in the TROPICAL CLIMATE. The fibrous tissue extends from the apex toward and often involves the HEART VALVES causing restrictive blood flow into the respective ventricles (CARDIOMYOPATHY, RESTRICTIVE).
Identifier: DOID:12932
Synonyms: African endomyocardial fibrosis; Becker's disease; Endomyocardial Fibroses; endomyocardial sclerosis; obscure African cardiomyopathy
Parent terms: is a cardiomyopathy; is a restrictive cardiomyopathy
